# cyclic-guanylate-specific phosphodiesterase activity

Organism: Escherichia coli K-12
Source: Gene Ontology annotations
Aspect: molecular function
Evidence codes: EXP inferred from experiment; IBA biological aspect of ancestor; IDA direct assay; IEA electronic annotation; IGI genetic interaction; IMP mutant phenotype; ISS sequence or structural similarity

Catalysis of the reaction: cyclic di-3',5'-guanylate + H2O = 5'-phosphoguanylyl(3'->5')guanosine + H+.

Genes annotated directly (16):
- pdeK (c-di-GMP phosphodiesterase PdeK): enables, IMP PMID:22519888; IDA PMID:32534064; IEA; ISS; 1 more
- pdeG (putative cyclic di-GMP phosphodiesterase PdeG): enables, IEA; ISS; IBA
- pdeB (cyclic di-GMP phosphodiesterase PdeB): enables, IGI with pdeH PMID:26553851; IDA PMID:29514851; IEA; ISS; 1 more
- pdeR (cyclic di-GMP phosphodiesterase PdeR): enables, IDA PMID:17010156; EXP PMID:23708798; IEA; IBA
- bluF (blue light- and temperature-regulated antirepressor BluF): enables, IBA
- pdeC (cyclic di-GMP phosphodiesterase PdeC): enables, IGI with pdeH PMID:26553851; IDA PMID:29514851; IEA; ISS; 1 more
- pdeD (putative cyclic di-GMP phosphodiesterase PdeD): enables, IEA; ISS; IBA
- pdeA (putative cyclic di-GMP phosphodiesterase PdeA): enables, IGI with pdeH PMID:26553851; IEA; ISS; IBA
- dosP (oxygen-sensing c-di-GMP phosphodiesterase DosP): enables, IDA PMID:15995192; IEA; IBA
- pdeH (cyclic di-GMP phosphodiesterase PdeH): enables, IDA PMID:18765794; IEA; IBA
- csrD (regulator of CsrB and CsrC decay): enables, IBA
- pdeF (cyclic di-GMP phosphodiesterase PdeF): enables, IDA PMID:20522491; IEA; IBA
- rflP (anti-FlhDC factor RflP): enables, IBA
- pdeN (putative c-di-GMP phosphodiesterase PdeN): enables, IGI with pdeH PMID:26553851; IEA; ISS; IBA
- pdeI (putative cyclic di-GMP phosphodiesterase PdeI): enables, IGI with pdeH PMID:26553851; IBA
- pdeL (DNA-binding transcriptional regulator/c-di-GMP phosphodiesterase PdeL): enables, IDA PMID:15995192; EXP PMID:24451384; EXP PMID:26553851; IEA; 1 more

Complexes and other annotated entities (1):
- dosPC diguanylate cyclase/c-di-GMP phosphodiesterase complex: enables, IDA PMID:19764732

Identifier: GO:0071111
Parent terms: is a phosphoric diester hydrolase activity
